GO term: RNA strand annealing activity
Species: Sus scrofa
Database: Gene Ontology annotations
Description: An activity that facilitates the formation of a complementary double-stranded RNA molecule.
Identifier: GO:0033592
Parent terms: is a single-stranded RNA binding; is a catalytic activity, acting on RNA; is a annealing activity
Aspect: molecular function
Evidence codes: IEA electronic annotation

Genes annotated directly (3):
- DDX3X (DEAD-box helicase 3 X-linked): enables, IEA
- FMR1 (Fragile X messenger ribonucleoprotein 1): enables, IEA
- FXR1 (FMR1 autosomal homolog 1): enables, IEA
